Set: azurophil granule
Species: Homo sapiens
Database: Harmonizome dataset COMPARTMENTS Curated Protein Localization Evidence Scores
Description: Primary lysosomal granule found in neutrophil granulocytes. Contains a wide range of hydrolytic enzymes and is released into the extracellular fluid. (Gene Ontology, GO_0042582)
Set type: cellular component
Association: protein-cellular component associations by integrating evidence from manual literature curation
Measurement: association by literature curation

Genes (9):
- AZU1 (azurocidin 1)
- MPO (myeloperoxidase)
- STX3 (syntaxin 3)
- SNAP23 (synaptosome associated protein 23)
- ANXA11 (annexin A11)
- STXBP2 (syntaxin binding protein 2)
- DEFA1B (defensin alpha 1B)
- DEFA3 (defensin alpha 3)
- DEFA1 (defensin alpha 1)
